glutamate-cysteine ligase activity
Aspergillus nidulans FGSC A4, Gene Ontology annotations

Catalysis of the reaction: L-cysteine + L-glutamate + ATP = L-gamma-glutamyl-L-cysteine + ADP + 2 H+ + phosphate.

Identifier: GO:0004357
Parent terms: is a acid-amino acid ligase activity
Aspect: molecular function
Evidence codes: IBA biological aspect of ancestor; IEA electronic annotation

Genes annotated directly (1):
- ANIA_03150 (glutamate--cysteine ligase): enables, IBA; IEA
